Formaldehyde
Homo sapiens, miEAA, SM2miR mature

microRNAs (86):
- hsa-miR-34a-5p
- hsa-miR-18a-5p
- hsa-miR-582-5p
- hsa-miR-182-5p
- hsa-miR-34b-3p
- hsa-miR-374a-5p
- hsa-miR-20b-5p
- hsa-miR-215-5p
- hsa-miR-25-3p
- hsa-miR-550a-3p
- hsa-miR-23a-3p
- hsa-miR-450a-5p
- hsa-miR-363-3p
- hsa-miR-501-5p
- hsa-miR-660-5p
- hsa-let-7f-5p
- hsa-miR-16-5p
- hsa-miR-185-5p
- hsa-let-7c-5p
- hsa-miR-181a-5p
- hsa-miR-29b-3p
- hsa-miR-130a-3p
- hsa-let-7b-5p
- hsa-miR-17-3p
- hsa-miR-33a-5p
- hsa-miR-107
- hsa-miR-192-5p
- hsa-miR-15b-5p
- hsa-miR-454-3p
- hsa-miR-100-5p
- hsa-miR-181d-5p
- hsa-miR-26b-5p
- hsa-miR-509-3p
- hsa-miR-24-3p
- hsa-miR-532-5p
- hsa-miR-140-5p
- hsa-miR-650
- hsa-miR-23b-3p
- hsa-let-7a-5p
- hsa-miR-331-3p
- hsa-miR-590-5p
- hsa-miR-151a-3p
- hsa-miR-106b-5p
- hsa-miR-27b-3p
- hsa-miR-194-5p
- hsa-miR-27a-3p
- hsa-miR-361-5p
- hsa-miR-26a-5p
- hsa-miR-125a-3p
- hsa-miR-20a-5p
- hsa-miR-452-5p
- hsa-miR-378a-3p
- hsa-miR-19b-3p
- hsa-miR-17-5p
- hsa-miR-98-5p
- hsa-miR-652-3p
- hsa-miR-106a-5p
- hsa-miR-181b-5p
- hsa-miR-186-5p
- hsa-miR-424-5p
- hsa-let-7e-5p
- hsa-miR-323a-5p
- hsa-miR-15a-5p
- hsa-miR-330-3p
- hsa-miR-130b-3p
- hsa-miR-9-5p
- hsa-let-7g-5p
- hsa-miR-10b-5p
- hsa-miR-126-3p
- hsa-miR-301a-3p
- hsa-miR-425-5p
- hsa-miR-93-5p
- hsa-miR-10a-5p
- hsa-miR-101-3p
- hsa-miR-152-3p
- hsa-miR-28-5p
- hsa-miR-99a-5p
- hsa-miR-21-5p
- hsa-miR-224-5p
- hsa-miR-137-3p
- hsa-let-7i-5p
- hsa-miR-103a-3p
- hsa-let-7d-5p
- hsa-miR-148b-3p
- hsa-miR-19a-3p
- hsa-miR-487b-3p
